Endometrial Stem cell:Endometrium
Homo sapiens, Enrichr library CellMarker Augmented 2021

Set type: marker genes of a cell type
Resource: http://biocc.hrbmu.edu.cn/CellMarker/

Genes (23):
- ABCG2 (ATP binding cassette subfamily G member 2 (JR blood group))
- ALCAM (activated leukocyte cell adhesion molecule)
- CD34 (CD34 molecule)
- CD44 (CD44 molecule (IN blood group))
- ENG (endoglin)
- ICAM1 (intercellular adhesion molecule 1)
- IPO13 (importin 13)
- ITGA4 (integrin subunit alpha 4)
- ITGB1 (integrin subunit beta 1)
- KIT (KIT proto-oncogene, receptor tyrosine kinase)
- LGR5 (leucine rich repeat containing G protein-coupled receptor 5)
- MCAM (melanoma cell adhesion molecule)
- MSI1 (musashi RNA binding protein 1)
- NES (nestin)
- NT5E (5'-nucleotidase ecto)
- PDGFRB (platelet derived growth factor receptor beta)
- PECAM1 (platelet and endothelial cell adhesion molecule 1)
- POU5F1 (POU class 5 homeobox 1)
- PROM1 (prominin 1)
- PTPRC (protein tyrosine phosphatase receptor type C)
- SOX2 (SRY-box transcription factor 2)
- THY1 (Thy-1 cell surface antigen)
- VCAM1 (vascular cell adhesion molecule 1)
